Relations of Homo sapiens MMP2 in curated interaction databases, through Pathway Commons

MMP2 interacts with A2M (IntAct/BioGRID/HPRD) [PMID 9344465, 25241761]; ACAN (HPRD) [PMID 7998967]; ANXA2 (IntAct) [PMID 31210752]; APP (IntAct) [PMID 32814053]; ATF2 (BIND) [PMID 15546613]; BACE1 (IntAct/BioGRID/HPRD) [PMID 12586836, 25241761]; BCAN (BioGRID/HPRD) [PMID 10986281]; CAND1 (IntAct/BioGRID) [PMID 21145461]; CAPN3 (IntAct/BioGRID) [PMID 23414517]; CCL7 (BioGRID/HPRD) [PMID 10947989]; CLDN1 (HPRD) [PMID 11382769]; COL12A1 (IntAct/BioGRID) [PMID 28514442, 33961781]; COL14A1 (IntAct/BioGRID) [PMID 28514442, 33961781]; COL18A1 (IntAct/BioGRID/HPRD) [PMID 12023034, 28514442, 33961781]; COL1A1 (BioGRID/HPRD) [PMID 11368514]; COL2A1 (IntAct/BioGRID) [PMID 28514442, 33961781]; COL4A1 (IntAct/BioGRID) [PMID 28514442, 33961781]; COL4A2 (IntAct/BioGRID) [PMID 28514442, 33961781]; COL4A6 (IntAct/BioGRID) [PMID 28514442]; COL5A1 (IntAct/BioGRID) [PMID 28514442, 33961781]; COL6A1 (IntAct/BioGRID) [PMID 28514442, 33961781]; COL6A2 (IntAct/BioGRID) [PMID 28514442, 33961781]; COL6A3 (HPRD) [PMID 8862926]; COL7A1 (HPRD) [PMID 10652000]; COLEC12 (IntAct/BioGRID) [PMID 28514442, 33961781].
MMP2 interacts with COLGALT2 (BioGRID) [PMID 33961781]; CTSB (BIND) [PMID 1868826]; CUL4A (BioGRID) [PMID 30945288]; CXCL12 (HPRD) [PMID 11571304]; DCN (HPRD) [PMID 9148753]; DISC1 (IntAct) [PMID 31413325]; E2F4 (BIND) [PMID 11799067, 15525513, 15782160]; EDA (IntAct/BioGRID) [PMID 28514442, 33961781]; EPHB2 (HPRD) [PMID 18713744]; ESR1 (BIND) [PMID 15345050]; FGFR1 (HPRD) [PMID 8692946]; FN1 (IntAct/BioGRID) [PMID 28514442, 33961781]; H2AC20 (IntAct/BioGRID) [PMID 28514442, 33961781]; H3-4 (BIND) [PMID 16025112]; HAPLN1 (HPRD) [PMID 7694569]; HSP90AA1 (IntAct/BioGRID/HPRD) [PMID 15146192]; IGFBP3 (HPRD) [PMID 7523391]; IL1B (HPRD) [PMID 8663297]; ITGAV (BioGRID/HPRD) [PMID 11134507, 22349830, 23254288]; ITGB1 (BioGRID) [PMID 22349830]; ITGB3 (BioGRID) [PMID 23254288]; JUN (BIND) [PMID 15546613]; KISS1 (HPRD) [PMID 12879005]; KLHL15 (IntAct/BioGRID) [PMID 28514442, 33961781]; LCN2 (BioGRID/HPRD) [PMID 7683678].
MMP2 interacts with LDLR (IntAct) [PMID 25613181]; LGALS3 (HPRD) [PMID 7947821]; MAP1LC3B (IntAct) [PMID 20562859]; MMP14 (HPRD) [PMID 8663332, 11382769]; MMP17 (HPRD) [PMID 10551873]; MMP25 (HPRD) [PMID 8663332]; MTDH (BioGRID) [PMID 22199357]; MTNR1A (IntAct/BioGRID) [PMID 26514267]; MTNR1B (IntAct/BioGRID) [PMID 26514267]; OSBPL10 (IntAct/BioGRID) [PMID 19615732]; PAK4 (BioGRID) [PMID 23254288]; PCOLCE (IntAct) [PMID 20207734]; PCSK9 (IntAct) [PMID 25613181]; PLOD3 (BioGRID) [PMID 33961781]; POLR2A (BIND) [PMID 15899964]; PZP (BioGRID/HPRD) [PMID 9344465]; RBL2 (BIND) [PMID 15525513]; RC3H1 (BioGRID) [PMID 31451648]; REL (IntAct/BioGRID) [PMID 32296183]; RNF123 (BioGRID) [PMID 29676528]; SCUBE3 (IntAct) [PMID 21441952]; SKP2 (BioGRID) [PMID 34237211]; SP1 (BIND) [PMID 3040262]; SPOCK1 (HPRD) [PMID 12810672]; STAT3 (BioGRID) [PMID 25219839].
MMP2 interacts with TAF1 (BIND) [PMID 15899964, 15988478]; TFAP2A (BIND) [PMID 3040262]; TGFB1 (IntAct/BioGRID/HPRD) [PMID 10652271, 25241761]; TGOLN2 (BioGRID) [PMID 35696571]; THBS1 (BioGRID/HPRD) [PMID 10900205]; THBS2 (BioGRID/HPRD) [PMID 10900205]; TIMP1 (HPRD) [PMID 12475252]; TIMP2 (BIND/IntAct/BioGRID/HPRD) [PMID 9182583, 9410885, 10991943, 12032297, 12374789, 28514442 and 1 more]; TIMP3 (IntAct/BioGRID/HPRD) [PMID 7782289, 10196161, 28514442, 33961781]; TIMP4 (BioGRID/HPRD) [PMID 9182583, 12374789]; USP12 (IntAct/BioGRID) [PMID 19615732]; WFDC2 (IntAct) [PMID 31210752]; YBX1 (BIND) [PMID 15750632]; ZEB1 (BIND) [PMID 15674322].
MMP2 is in a complex with CLDN1 (CORUM) [PMID 11382769].